Relations of Homo sapiens KRTAP13-2 in curated interaction databases, through Pathway Commons

KRTAP13-2 interacts with ANAPC11 (IntAct/BioGRID) [PMID 32296183]; ANGEL2 (BioGRID) [PMID 33961781]; ANXA11 (IntAct/BioGRID) [PMID 32296183]; AUTS2 (BioGRID) [PMID 33961781]; BCL6 (IntAct/BioGRID) [PMID 32296183]; BIRC2 (BioGRID) [PMID 33961781]; C22orf39 (IntAct/BioGRID) [PMID 32296183]; CBFA2T2 (IntAct/BioGRID) [PMID 32296183]; CCDC125 (IntAct/BioGRID) [PMID 32296183]; CCDC24 (IntAct/BioGRID) [PMID 32296183]; CCDC57 (IntAct/BioGRID) [PMID 32296183]; CCNK (IntAct/BioGRID) [PMID 32296183]; CFAP68 (IntAct/BioGRID) [PMID 32296183]; CRYBA1 (IntAct/BioGRID) [PMID 32296183]; CSKMT (IntAct/BioGRID) [PMID 32296183]; CYSRT1 (IntAct/BioGRID) [PMID 32296183]; ENKD1 (IntAct/BioGRID) [PMID 32296183]; EPDR1 (IntAct/BioGRID) [PMID 32296183]; ERP44 (BioGRID) [PMID 33961781]; ETFDH (IntAct/BioGRID) [PMID 32296183]; FANCL (IntAct/BioGRID) [PMID 32296183]; FBRS (BioGRID) [PMID 33961781]; FBXO17 (IntAct/BioGRID) [PMID 32296183]; FCHO1 (IntAct/BioGRID) [PMID 32296183]; GATA3 (IntAct/BioGRID) [PMID 32296183].
KRTAP13-2 interacts with GEMIN4 (IntAct/BioGRID) [PMID 32296183]; GNE (IntAct/BioGRID) [PMID 32296183]; GPS2 (IntAct/BioGRID) [PMID 32296183]; GRN (IntAct/BioGRID) [PMID 32296183]; HNRNPH1 (IntAct/BioGRID) [PMID 32296183]; HOXA1 (IntAct/BioGRID) [PMID 32296183]; HR (IntAct/BioGRID) [PMID 32296183]; HTRA2 (BioGRID) [PMID 33961781]; IDE (BioGRID) [PMID 33961781]; KCTD9 (IntAct/BioGRID) [PMID 32296183]; KLHL38 (IntAct/BioGRID) [PMID 32296183]; KPRP (IntAct/BioGRID) [PMID 32296183]; KRT3 (IntAct/BioGRID) [PMID 32296183]; KRTAP1-1 (IntAct/BioGRID) [PMID 32296183]; KRTAP10-5 (IntAct/BioGRID) [PMID 32296183]; KRTAP11-1 (IntAct/BioGRID) [PMID 32296183]; KRTAP12-2 (IntAct/BioGRID) [PMID 32296183]; KRTAP12-3 (IntAct/BioGRID) [PMID 32296183]; KRTAP15-1 (IntAct/BioGRID) [PMID 32296183]; KRTAP26-1 (IntAct/BioGRID) [PMID 32296183]; KRTAP3-1 (IntAct/BioGRID) [PMID 32296183]; KRTAP3-3 (IntAct/BioGRID) [PMID 32296183]; KRTAP4-4 (IntAct/BioGRID) [PMID 32296183]; KRTAP4-5 (IntAct/BioGRID) [PMID 32296183]; KRTAP9-2 (IntAct/BioGRID) [PMID 32296183].
KRTAP13-2 interacts with LONP1 (BioGRID) [PMID 33961781]; MAGOHB (IntAct/BioGRID) [PMID 32296183]; MEOX2 (BioGRID) [PMID 32296183]; MGAT5B (BioGRID) [PMID 32296183]; NBPF19 (BioGRID) [PMID 32296183]; NEK8 (IntAct/BioGRID) [PMID 32296183]; NHLRC4 (IntAct/BioGRID) [PMID 32296183]; NIF3L1 (BioGRID) [PMID 33961781]; NOTCH2NLA (BioGRID) [PMID 32296183]; NOTCH2NLC (IntAct) [PMID 32296183]; NUDT8 (BioGRID) [PMID 33961781]; OIP5 (IntAct/BioGRID) [PMID 32296183]; OTX1 (IntAct/BioGRID) [PMID 32296183]; P4HB (IntAct/BioGRID) [PMID 32296183]; PATZ1 (IntAct/BioGRID) [PMID 32296183]; PFDN5 (BioGRID) [PMID 33961781]; PHETA1 (IntAct/BioGRID) [PMID 32296183]; PITRM1 (BioGRID) [PMID 33961781]; PITX1 (IntAct/BioGRID) [PMID 32296183]; PMPCA (BioGRID) [PMID 33961781]; PMPCB (BioGRID) [PMID 33961781]; POU2AF1 (IntAct/BioGRID) [PMID 32296183]; RECK (BioGRID) [PMID 32296183]; RHOXF2 (IntAct/BioGRID) [PMID 32296183]; SAXO4 (IntAct/BioGRID) [PMID 32296183].
KRTAP13-2 interacts with SLC25A18 (IntAct/BioGRID) [PMID 32296183]; SLIT1 (IntAct/BioGRID) [PMID 32296183]; SMUG1 (IntAct/BioGRID) [PMID 32296183]; SNRPC (IntAct/BioGRID) [PMID 32296183]; SPEF1 (IntAct/BioGRID) [PMID 32296183]; SPMIP9 (IntAct/BioGRID) [PMID 32296183]; SSC4D (BioGRID) [PMID 32296183]; STK16 (IntAct/BioGRID) [PMID 32296183]; TCAF1 (IntAct/BioGRID) [PMID 32296183]; TLE5 (IntAct/BioGRID) [PMID 32296183]; TNS2 (IntAct/BioGRID) [PMID 32296183]; TRAF2 (BioGRID) [PMID 33961781]; TRAPPC6A (IntAct/BioGRID) [PMID 32296183]; TRIM68 (IntAct/BioGRID) [PMID 32296183]; TSPYL6 (IntAct/BioGRID) [PMID 32296183]; TSSK3 (IntAct/BioGRID) [PMID 32296183]; UBAC1 (BioGRID) [PMID 33961781]; UNC5CL (IntAct/BioGRID) [PMID 32296183]; VGLL3 (IntAct/BioGRID) [PMID 32296183]; VWC2 (IntAct/BioGRID) [PMID 32296183]; XIAP (BioGRID) [PMID 33961781]; YPEL3 (BioGRID) [PMID 32296183]; ZIC1 (IntAct/BioGRID) [PMID 32296183].